Gene list: TG(18:3(6Z,9Z,12Z)/22:5(7Z,10Z,13Z,16Z,19Z)/22:5(4Z,7Z,10Z,13Z,16Z))
Species: Homo sapiens
Database: Harmonizome dataset HMDB Metabolites of Enzymes
Link: http://www.hmdb.ca/metabolites/HMDB53229
Set type: metabolite
Association: protein-metabolite associations by manual literature curation
Measurement: association by literature curation

Genes (34):
PLB1, LIPA, LIPF, APOA1, PNLIPRP1, DGAT2, P4HB, MOGAT2, MTTP, SLC27A1, LIPC, LIPG, PNLIP, CEL, APOE, CD36, MOGAT1, CPT2, LPL, DGAT1, APOA5, CETP, PNPLA4, APOB, LIPE,
CPT1A, CPT1B, PNLIPRP2, CES1, APOA4, PNPLA3, MOGAT3, APOC3, MGLL
